Organism: Mus musculus
Source: Alliance of Genome Resources disease annotations
Further genes annotated only to more specific terms: 728
Evidence codes: IEA electronic annotation; TAS traceable author statement

Associated genes (229):
- Hivep2: implicated, TAS (Hivep2<tm1Sis>) PMID:29233179
- Dlg3 (discs large MAGUK scaffold protein 3): implicated via orthology, IEA based on DLG3 (Hsa)
- Naa15 (N(alpha)-acetyltransferase 15, NatA auxiliary subunit): implicated via orthology, IEA based on NAT1 (Sce)
- Zfp280d: implicated via orthology, IEA based on row (Dme)
- Taf6: implicated via orthology, IEA based on TAF6 (Hsa)
- Atf7ip: implicated via orthology, IEA based on wde (Dme)
- Itga5 (integrin alpha 5 (fibronectin receptor alpha)): implicated via orthology, IEA based on if (Dme)
- Gprasp2: implicated, TAS (Gprasp2<tm1.1Jpe>) PMID:30926797
- Pogz: implicated via orthology, IEA based on row (Dme)
- Prss12: implicated via orthology, IEA based on PRSS12 (Hsa)
- Kcnh1 (potassium voltage-gated channel, subfamily H (eag-related), member 1): implicated via orthology, IEA based on KCNH1 (Hsa)
- Cnot2: implicated via orthology, IEA based on CNOT2 (Hsa)
- Atf7ip2: implicated via orthology, IEA based on wde (Dme)
- Dcps (decapping enzyme, scavenger): implicated via orthology, IEA based on DCPS (Hsa)
- Nr4a2: implicated via orthology, IEA based on NR4A2 (Hsa)
- Fbxl3: implicated via orthology, IEA based on FBXL3 (Hsa)
- Kat6b: implicated via orthology, IEA based on KAT6B (Hsa)
- Sfn: implicated via orthology, IEA based on 14-3-3ζ (Dme)
- Eif4a3l1: implicated via orthology, IEA based on EIF4A3 (Hsa)
- Irx5: implicated via orthology, IEA based on IRX5 (Hsa)
- Elovl4 (ELOVL fatty acid elongase 4): implicated via orthology, IEA based on ELOVL4 (Hsa)
- Tmem94: implicated via orthology, IEA based on TMEM94 (Hsa)
- Actc1: implicated via orthology, IEA based on ACT1 (Sce)
- Kansl1: implicated via orthology, IEA based on nsl1 (Dme)
- Cpe: implicated via orthology, IEA based on CPE (Hsa)
- Siah1a: implicated via orthology, IEA based on SIAH1 (Hsa)
- Cc2d1a: implicated via orthology, IEA based on CC2D1A (Hsa)
- Gon4l: implicated via orthology, IEA based on gon4la (Dre)
- Ywhah: implicated via orthology, IEA based on 14-3-3ζ (Dme)
- Capn3: implicated via orthology, IEA based on CalpA (Dme)
- Deaf1: implicated via orthology, IEA based on DEAF1 (Hsa)
- Agtr2 (angiotensin II receptor, type 2): implicated via orthology, IEA based on AGTR2 (Hsa)
- Sptbn1: implicated via orthology, IEA based on SPTBN1 (Hsa)
- Larp7: implicated via orthology, IEA based on LARP7 (Hsa)
- Ywhaz: implicated via orthology, IEA based on 14-3-3ζ (Dme)
- Psmb1: implicated via orthology, IEA based on psmb1 (Dre)
- Cc2d2a: implicated via orthology, IEA based on CC2D2A (Hsa)
- Prmt7: implicated via orthology, IEA based on PRMT7 (Hsa)
- Tfe3: implicated via orthology, IEA based on TFE3 (Hsa)
- Atic: implicated via orthology, IEA based on ATIC (Hsa)
- Sox6: implicated via orthology, IEA based on SOX6 (Hsa)
- Actb (actin, beta): implicated via orthology, IEA based on ACT1 (Sce)
- Jarid2: implicated via orthology, IEA based on JARID2 (Hsa)
- Nudt2: implicated via orthology, IEA based on NUDT2 (Hsa)
- Capn8: implicated via orthology, IEA based on CalpA (Dme)
- Kidins220: implicated via orthology, IEA based on KIDINS220 (Hsa)
- Med12: implicated via orthology, IEA based on MED12 (Hsa)
- Zfp148: implicated via orthology, IEA based on ZNF148 (Hsa)
- Gpm6b: implicated via orthology, IEA based on M6 (Dme)
- Kdm5c: implicated via orthology, IEA based on Kdm5 (Dme)
- Phip: implicated via orthology, IEA based on PHIP (Hsa)
- Elp2: implicated, TAS PMID:33976153; TAS (Elp2<em2Bjw>) PMID:33976153
- Nfib: implicated via orthology, IEA based on NFIB (Hsa)
- Pak1: implicated via orthology, IEA based on PAK1 (Hsa)
- Ccnk: implicated via orthology, IEA based on CCNK (Hsa)
- Itga9: implicated via orthology, IEA based on if (Dme)
- Thoc6: implicated via orthology, IEA based on THOC6 (Hsa)
- Impa1 (inositol (myo)-1(or 4)-monophosphatase 1): implicated via orthology, IEA based on IMPA1 (Hsa)
- Nsd2: implicated via orthology, IEA based on NSD2 (Hsa)
- Capn11: implicated via orthology, IEA based on CalpA (Dme)
- Ppm1d: implicated via orthology, IEA based on PPM1D (Hsa)
- Rtel1: implicated via orthology, IEA based on RTEL1 (Hsa)
- Kcnj6: implicated via orthology, IEA based on KCNJ6 (Hsa)
- Spen: implicated via orthology, IEA based on SPEN (Hsa)
- Ywhab: implicated via orthology, IEA based on 14-3-3ζ (Dme)
- Wdr62: implicated via orthology, IEA based on WDR62 (Hsa)
- Prdm13 (PR domain containing 13): implicated via orthology, IEA based on PRDM13 (Hsa)
- Nemf: implicated via orthology, IEA based on NEMF (Hsa)
- Ryk (receptor-like tyrosine kinase): implicated via orthology, IEA based on drl (Dme)
- Satb1: implicated via orthology, IEA based on SATB1 (Hsa)
- Itga2b: implicated via orthology, IEA based on if (Dme)
- Trappc9: implicated, TAS (Trappc9<tm1a(EUCOMM)Wtsi>) PMID:32877400; TAS (Trappc9<em1Xyli>) PMID:33208359
- Tsc1: implicated via orthology, IEA based on TSC1 (Hsa)
- Rbfox2: implicated via orthology, IEA based on Rbfox1 (Dme)
- Mef2b: implicated via orthology, IEA based on mef-2 (Cel)
- Kdm3b: implicated via orthology, IEA based on KDM3B (Hsa)
- Irs2: implicated via orthology, IEA based on chico (Dme)
- Brpf1: implicated via orthology, IEA based on BRPF1 (Hsa)
- Rpgrip1l: implicated via orthology, IEA based on RPGRIP1L (Hsa)
- Siah1b: implicated via orthology, IEA based on SIAH1 (Hsa)
- Capn2 (calpain 2): implicated via orthology, IEA based on CalpA (Dme)
- Nkap: implicated via orthology, IEA based on NKAP (Hsa)
- Cdk6: implicated via orthology, IEA based on CAK1 (Sce)
- Gdi1: implicated via orthology, IEA based on GDI1 (Hsa)
- Eif4a3: implicated via orthology, IEA based on EIF4A3 (Hsa)
- Pqbp1: implicated via orthology, IEA based on PQBP1 (Hsa)
- Rbbp8: implicated via orthology, IEA based on RBBP8 (Hsa)
- Cdk4: implicated via orthology, IEA based on CAK1 (Sce)
- Slc6a8: implicated via orthology, IEA based on SLC6A8 (Hsa)
- Svbp: implicated via orthology, IEA based on SVBP (Hsa)
- Csnk2b (casein kinase 2, beta polypeptide): implicated via orthology, IEA based on CSNK2B (Hsa)
- Bcl11b: implicated via orthology, IEA based on BCL11B (Hsa)
- Dock3: implicated via orthology, IEA based on DOCK3 (Hsa)
- Ank3 (ankyrin 3, epithelial): implicated via orthology, IEA based on Ank2 (Dme)
- Pah: implicated via orthology, IEA based on PAH (Hsa)
- Lrrc8c: implicated via orthology, IEA based on LRRC8C (Hsa)
- Dyrk1b: implicated via orthology, IEA based on mbk-1 (Cel)
- Zfp407: implicated via orthology, IEA based on ZNF407 (Hsa)
- Ndst4: implicated via orthology, IEA based on sfl (Dme)
- Itgav: implicated via orthology, IEA based on if (Dme)
- Itga4: implicated via orthology, IEA based on if (Dme)
- Trmt10a: implicated via orthology, IEA based on TRM10 (Sce)
- Abca2: implicated via orthology, IEA based on ABCA2 (Hsa)
- Lgi3: implicated via orthology, IEA based on LGI3 (Hsa)
- Rbl1: implicated via orthology, IEA based on lin-35 (Cel)
- Actbl2: implicated via orthology, IEA based on ACT1 (Sce)
- Smad4: implicated via orthology, IEA based on SMAD4 (Hsa)
- Ank2: implicated via orthology, IEA based on Ank2 (Dme)
- Ubr7: implicated via orthology, IEA based on UBR7 (Hsa)
- Drd4: implicated via orthology, IEA based on DRD4 (Hsa)
- Cog6: implicated via orthology, IEA based on COG6 (Hsa)
- Ubr4: implicated via orthology, IEA based on poe (Dme)
- Qrich1: implicated via orthology, IEA based on QRICH1 (Hsa)
- Rbfox1: implicated via orthology, IEA based on Rbfox1 (Dme)
- Bod1: implicated via orthology, IEA based on BOD1 (Dme)
- Itsn2: implicated via orthology, IEA based on Dap160 (Dme)
- Kansl1l: implicated via orthology, IEA based on nsl1 (Dme)
- Arid1b: implicated, TAS (Arid1b<tm1b(EUCOMM)Hmgu>) PMID:29184203 | implicated via orthology, IEA based on ARID1B (Hsa)
- Il1rapl1: implicated via orthology, IEA based on IL1RAPL1 (Hsa)
- Eif4a3l2: implicated via orthology, IEA based on EIF4A3 (Hsa)
- Arhgef6: implicated via orthology, IEA based on ARHGEF6 (Hsa)
- Eed: implicated via orthology, IEA based on EED (Hsa)
- Cdk13: implicated via orthology, IEA based on CDK13 (Hsa)
- Cdc42: implicated via orthology, IEA based on CDC42 (Hsa)
- Zbtb20: implicated via orthology, IEA based on ZBTB20 (Hsa)
- Kmt2a: implicated via orthology, IEA based on KMT2A (Hsa)
- Irs1: implicated via orthology, IEA based on chico (Dme)
- Hpn: implicated via orthology, IEA based on HPN (Hsa)
- Itsn1: implicated via orthology, IEA based on Dap160 (Dme)
- Chkb: implicated via orthology, IEA based on CHKB (Hsa)
- Srpx2: implicated via orthology, IEA based on SRPX2 (Hsa)
- Grin2a: implicated via orthology, IEA based on GRIN2A (Hsa)
- Acsl4: implicated via orthology, IEA based on ACSL4 (Hsa)
- Psmc3: implicated via orthology, IEA based on PSMC3 (Hsa)
- Med25: implicated via orthology, IEA based on MED25 (Hsa)
- Capza2: implicated, TAS (Capza2<em1Yoch>) PMID:40659881; TAS (Capza2<em1Cya>) PMID:40659881
- Kcnk4: implicated via orthology, IEA based on KCNK4 (Hsa)
- Pus7: implicated via orthology, IEA based on PUS7 (Sce)
- Rps6ka3 (ribosomal protein S6 kinase A3): implicated via orthology, IEA based on RPS6KA3 (Hsa)
- Bcl11a: implicated via orthology, IEA based on BCL11A (Hsa)
- Smc3: implicated via orthology, IEA based on SMC3 (Hsa)
- Aifm1: implicated via orthology, IEA based on AIFM1 (Hsa)
- Ube3a: implicated via orthology, IEA based on UBE3A (Hsa), Ube3a (Dme)
- Mef2d: implicated via orthology, IEA based on mef-2 (Cel)
- Dyrk1a: implicated via orthology, IEA based on DYRK1A (Hsa), mbk-1 (Cel)
- Rbl2: implicated via orthology, IEA based on lin-35 (Cel)
- Sars1: implicated via orthology, IEA based on SARS1 (Hsa)
- Kdm5d: implicated via orthology, IEA based on Kdm5 (Dme)
- Slc45a1: implicated via orthology, IEA based on SLC45A1 (Hsa)
- Gpm6a: implicated via orthology, IEA based on M6 (Dme)
- Eri1: implicated via orthology, IEA based on ERI1 (Hsa)
- Kat8: implicated via orthology, IEA based on KAT8 (Hsa)
- Kdm5a: implicated via orthology, IEA based on Kdm5 (Dme)
- Ywhaq (tyrosine 3-monooxygenase/tryptophan 5-monooxygenase activation protein theta): implicated via orthology, IEA based on 14-3-3ζ (Dme)
- Bod1l: implicated via orthology, IEA based on BOD1 (Dme)
- Rala: implicated via orthology, IEA based on RALA (Hsa)
- Mef2a: implicated via orthology, IEA based on mef-2 (Cel)
- Fgf13: implicated, TAS (Fgf13<em1Xuzh>) PMID:34184986
- Setd2: implicated via orthology, IEA based on SETD2 (Hsa)
- Slc16a2: implicated via orthology, IEA based on SLC16A2 (Hsa)
- Atrx: implicated via orthology, IEA based on ATRX (Hsa), xnp-1 (Cel)
- Fibp: implicated via orthology, IEA based on FIBP (Hsa)
- Larp7-ps: implicated via orthology, IEA based on LARP7 (Hsa)
- Rspry1: implicated via orthology, IEA based on RSPRY1 (Hsa)
- Afg2a: implicated via orthology, IEA based on AFG2A (Hsa)
- Capn9: implicated via orthology, IEA based on CalpA (Dme)
- Atp6v0c: implicated via orthology, IEA based on VMA3 (Sce)
- Naa16: implicated via orthology, IEA based on NAT1 (Sce)
- Ndst1: implicated via orthology, IEA based on sfl (Dme)
- Cdkl5: implicated via orthology, IEA based on CDKL5 (Hsa)
- Actg1: implicated via orthology, IEA based on ACT1 (Sce)
- Acta2: implicated via orthology, IEA based on ACT1 (Sce)
- Kras: implicated via orthology, IEA based on KRAS (Hsa)
- Rora (RAR-related orphan receptor alpha): implicated via orthology, IEA based on RORA (Hsa)
- Slc2a1: implicated via orthology, IEA based on SLC2A1 (Hsa)
- Arx (aristaless related homeobox): implicated via orthology, IEA based on ARX (Hsa)
- Actl6b: implicated via orthology, IEA based on ACTL6B (Hsa)
- Cnot3 (CCR4-NOT transcription complex, subunit 3): implicated via orthology, IEA based on CNOT3 (Hsa)
- Pigf: implicated via orthology, IEA based on PIGF (Hsa)
- Ric1: implicated via orthology, IEA based on RIC1 (Hsa)
- Sobp: implicated via orthology, IEA based on SOBP (Hsa)
- Ophn1 (oligophrenin 1): implicated via orthology, IEA based on OPHN1 (Hsa)
- Capn1: implicated via orthology, IEA based on CalpA (Dme)
- Fgfr1 (fibroblast growth factor receptor 1): implicated via orthology, IEA based on FGFR1 (Hsa)
- Plp1: implicated via orthology, IEA based on M6 (Dme)
- Ddx6: implicated via orthology, IEA based on DDX6 (Hsa)
- Ywhag: implicated via orthology, IEA based on 14-3-3ζ (Dme)
- Scaper: implicated via orthology, IEA based on SCAPER (Hsa)
- Ccdc174: implicated via orthology, IEA based on CCDC174 (Hsa)
- Taok1: implicated via orthology, IEA based on TAOK1 (Hsa)
- Dmd: implicated via orthology, IEA based on DMD (Hsa)
- Meis2: implicated via orthology, IEA based on MEIS2 (Hsa)
- Irs3: implicated via orthology, IEA based on chico (Dme)
- Nono: implicated via orthology, IEA based on NONO (Hsa)
- Mtor: implicated via orthology, IEA based on MTOR (Hsa)
- Tcp1: implicated via orthology, IEA based on TCP1 (Hsa)
- Rbfox3: implicated via orthology, IEA based on Rbfox1 (Dme)
- Otud6b: implicated via orthology, IEA based on OTUD6B (Hsa)
- Cdk8: implicated via orthology, IEA based on CDK8 (Hsa)
- Asxl1: implicated via orthology, IEA based on ASXL1 (Hsa)
- Zic1: implicated via orthology, IEA based on ZIC1 (Hsa)
- Mecp2: implicated via orthology, IEA based on MECP2 (Hsa)
- Huwe1 (HECT, UBA and WWE domain containing 1): implicated via orthology, IEA based on HUWE1 (Hsa)
- Casr: implicated via orthology, IEA based on CASR (Hsa)
- Gatad2a: implicated via orthology, IEA based on simj (Dme)
- Csnk2a1 (casein kinase 2, alpha 1 polypeptide): implicated via orthology, IEA based on CSNK2A1 (Hsa)
- Rnf125: implicated via orthology, IEA based on RNF125 (Hsa)
- Kdm5b: implicated via orthology, IEA based on Kdm5 (Dme)
- Hnrnpk: implicated via orthology, IEA based on HNRNPK (Hsa)
- Acta1 (actin alpha 1, skeletal muscle): implicated via orthology, IEA based on ACT1 (Sce)
- Ndst2 (N-deacetylase/N-sulfotransferase (heparan glucosaminyl) 2): implicated via orthology, IEA based on sfl (Dme)
- H1f4: implicated via orthology, IEA based on H1-4 (Hsa)
- Itga8: implicated via orthology, IEA based on if (Dme)
- Ndst3: implicated via orthology, IEA based on sfl (Dme)
- Cul4b: implicated, TAS (Cul4b<tm1Swl>) PMID:22763239
- Iars1: implicated via orthology, IEA based on IARS1 (Hsa)
- Setd1b: implicated via orthology, IEA based on SETD1B (Hsa)
- Actg2: implicated via orthology, IEA based on ACT1 (Sce)
- Slc35a3: implicated via orthology, IEA based on SLC35A3 (Hsa)
- Gpi1: implicated via orthology, IEA based on GPI (Hsa)
- Pdzd8: implicated via orthology, IEA based on PDZD8 (Hsa)
- Mcm3ap (minichromosome maintenance complex component 3 associated protein): implicated via orthology, IEA based on MCM3AP (Hsa)
- Irs4: implicated via orthology, IEA based on chico (Dme)
- Capn12: implicated via orthology, IEA based on CalpA (Dme)
- Fgfr2: implicated via orthology, IEA based on FGFR2 (Hsa)
- Zc3h14: implicated via orthology, IEA based on Nab2 (Dme)
- Mef2c: implicated via orthology, IEA based on mef-2 (Cel)
- Inpp5e: implicated via orthology, IEA based on INPP5E (Hsa)
- Gatad2b (GATA zinc finger domain containing 2B): implicated via orthology, IEA based on simj (Dme)

Disease: intellectual disability
A specific developmental disorder that involves significant limitations both in mental functioning and in adaptive behavior such as communicating, taking care of him or herself, and social skills.
Identifier: DOID:1059
Synonyms: idiocy; intellectual deficiency; INTELLECTUAL DEVELOPMENTAL DISORDER; Intellectual Development Disorder; intellectual development disorders; Intellectual Disabilities
Parent terms: is a specific developmental disorder; is a Neurobehavioral Manifestations; is a Neurodevelopmental Disorders
Child terms with annotated genes: muscular dystrophy-dystroglycanopathy type B1 (8); Birk-Barel syndrome (1); AGAT deficiency (1); deafness-dystonia-optic neuronopathy syndrome (4); Kahrizi syndrome (1); temtamy preaxial brachydactyly syndrome (1); syndromic intellectual disability (129); non-syndromic intellectual disability (36); spastic ataxia (11); cerebellar ataxia, impaired intellectual development, and dysequilibrium syndrome (12); nonprogressive cerebellar ataxia with mental retardation (1); Baraitser-Winter syndrome (7); Warburg micro syndrome (4); Van Maldergem syndrome (2); MASA syndrome (7); Simpson-Golabi-Behmel syndrome type 1 (1); Ohdo syndrome (2); autosomal dominant intellectual developmental disorder (148); autosomal recessive intellectual developmental disorder (122); hypoparathyroidism-retardation-dysmorphism syndrome (2); microcephaly with or without chorioretinopathy, lymphedema, or mental retardation (1); chromosome 15q11.2 deletion syndrome (3); chromosome 15q13.3 microdeletion syndrome (5); chromosome 15q24 deletion syndrome (1); chromosome 3q29 microdeletion syndrome (20); SATB2-associated syndrome (2); Feingold syndrome (3); EAST syndrome (6); Mowat-Wilson syndrome (1); Pitt-Hopkins syndrome (5); Ritscher-Schinzel syndrome 2 (1); dicarboxylic aminoaciduria (1); cerebral cavernous malformation 2 (1); cerebral cavernous malformation 3 (1); Brunner syndrome (1); cleft lip-palate-ectodermal dysplasia syndrome (1); developmental and epileptic encephalopathy 9 (1); hypotonia-cystinuria syndrome (1); ZTTK syndrome (1); congenital disorder of deglycosylation 2 (1); CASGID syndrome (1); proximal renal tubular acidosis-ocular anomaly syndrome (1); Seckel syndrome 4 (1); autosomal recessive cutis laxa type III (2); brachycephaly, trichomegaly, and developmental delay (1); Yoon-Bellen neurodevelopmental syndrome (2); Parkinson's disease 25 (1); Schinzel-Giedion syndrome (1); chromosome 16p11.2 deletion syndrome, 593-kb (36); intellectual disability and myopathy syndrome (1); Guillouet-Gordon syndrome (1); autosomal recessive spinocerebellar ataxia 12 (1); multiple congenital anomalies-hypotonia-seizures syndrome 3 (1); Marinesco-Sjogren syndrome (1); mandibulofacial dysostosis, Guion-Almeida type (1); congenital muscular dystrophy with cataracts and intellectual disability (1); megalencephalic leukoencephalopathy with subcortical cysts 2B (1); spondyloepimetaphyseal dysplasia, Genevieve-type (1); Kleefstra syndrome (4); alopecia-mental retardation syndrome (2)
